# Elevated expression in Esophageal suprabasal cells (cell type) (part 2 of 2)

Organism: Homo sapiens
Source: Human Protein Atlas

Genes, continued:
- MRPS11: (cell type enhanced, 144.9 nCPM)
- MRPS14: (cell type enhanced, 164.1 nCPM)
- MRPS16: (cell type enhanced, 261.6 nCPM)
- MRPS18A: (cell type enhanced, 180.2 nCPM)
- MRPS34: (cell type enhanced, 340.7 nCPM)
- MRPS7: (cell type enhanced, 240.0 nCPM)
- MSMO1: (cell type enhanced, 427.7 nCPM)
- MSRB1: (cell type enhanced, 141.6 nCPM)
- MTPN: (cell type enhanced, 512.2 nCPM)
- MVB12A (multivesicular body subunit 12A): (cell type enhanced, 165.6 nCPM)
- MVD: (cell type enhanced, 214.0 nCPM)
- MVK: (cell type enhanced, 79.1 nCPM)
- MYCL: (cell type enhanced, 30.6 nCPM)
- MYL12B: (cell type enhanced, 1894.7 nCPM)
- MYL6: (cell type enhanced, 4394.7 nCPM)
- MZT2A (mitotic spindle organizing protein 2A): (cell type enhanced, 461.1 nCPM)
- N4BP3: (group enriched, 65.9 nCPM)
- NAA20: (cell type enhanced, 780.6 nCPM)
- NACA (nascent polypeptide associated complex subunit alpha): (cell type enhanced, 5430.8 nCPM)
- NAGK: (cell type enhanced, 293.8 nCPM)
- NAPRT: (cell type enhanced, 158.6 nCPM)
- NBEAL2: (cell type enhanced, 94.0 nCPM)
- NBL1: (cell type enhanced, 217.4 nCPM)
- NDRG1: (cell type enhanced, 649.7 nCPM)
- NDUFAB1: (cell type enhanced, 491.9 nCPM)
- NDUFB3: (cell type enhanced, 596.4 nCPM)
- NDUFB9: (cell type enhanced, 779.5 nCPM)
- NDUFS5: (cell type enhanced, 1254.5 nCPM)
- NDUFS6: (cell type enhanced, 739.2 nCPM)
- NDUFS7 (NADH:ubiquinone oxidoreductase core subunit S7): (cell type enhanced, 651.5 nCPM)
- NDUFS8: (cell type enhanced, 498.3 nCPM)
- NECTIN1: (cell type enhanced, 294.1 nCPM)
- NECTIN4: (cell type enhanced, 312.2 nCPM)
- NEFL: (cell type enhanced, 26.1 nCPM)
- NHERF1: (cell type enhanced, 576.3 nCPM)
- NHLH2: (cell type enhanced, 4.7 nCPM)
- NHP2: (cell type enhanced, 750.6 nCPM)
- NIPAL1: (cell type enhanced, 144.5 nCPM)
- NIPAL4: (cell type enhanced, 27.7 nCPM)
- NKX2-8: (cell type enhanced, 7.8 nCPM)
- NLRX1: (cell type enhanced, 91.2 nCPM)
- NMB: (cell type enhanced, 55.8 nCPM)
- NMU: (group enriched, 580.9 nCPM)
- NOD2: (cell type enhanced, 42.0 nCPM)
- NOL3: (cell type enhanced, 108.6 nCPM)
- NOP10 (NOP10 ribonucleoprotein): (cell type enhanced, 786.4 nCPM)
- NOP16: (cell type enhanced, 143.8 nCPM)
- NOTCH2NLR: (cell type enhanced, 2.0 nCPM)
- NOTCH3: (cell type enhanced, 164.7 nCPM)
- NQO1: (cell type enhanced, 343.2 nCPM)
- NRARP: (cell type enhanced, 121.7 nCPM)
- NSDHL: (cell type enhanced, 95.0 nCPM)
- NSG1: (cell type enhanced, 159.2 nCPM)
- NUAK2: (cell type enhanced, 104.6 nCPM)
- NUDT8 (nudix hydrolase 8): (cell type enhanced, 358.3 nCPM)
- NXPH4: (cell type enhanced, 6.7 nCPM)
- OAS1: (cell type enhanced, 155.3 nCPM)
- OAS3 (2'-5'-oligoadenylate synthetase 3): (cell type enhanced, 38.4 nCPM)
- OASL: (cell type enhanced, 32.2 nCPM)
- ORMDL2: (cell type enhanced, 281.7 nCPM)
- OTOP3: (cell type enhanced, 68.4 nCPM)
- OVOL1: (cell type enhanced, 233.0 nCPM)
- P2RY1: (cell type enhanced, 46.5 nCPM)
- P2RY2: (cell type enhanced, 68.5 nCPM)
- P4HB: (cell type enhanced, 1072.3 nCPM)
- PACSIN3: (cell type enhanced, 106.6 nCPM)
- PAK6: (cell type enhanced, 42.9 nCPM)
- PAQR5: (cell type enhanced, 80.5 nCPM)
- PARD6G: (cell type enhanced, 77.8 nCPM)
- PBDC1: (cell type enhanced, 144.9 nCPM)
- PCP4L1: (cell type enhanced, 33.6 nCPM)
- PCSK9: (cell type enhanced, 5.9 nCPM)
- PDAP1: (cell type enhanced, 310.1 nCPM)
- PDLIM4: (cell type enhanced, 184.4 nCPM)
- PDZD11: (cell type enhanced, 141.2 nCPM)
- PDZK1IP1: (cell type enhanced, 628.0 nCPM)
- PERP: (cell type enhanced, 9964.4 nCPM)
- PGD: (cell type enhanced, 1122.9 nCPM)
- PGK1: (cell type enhanced, 673.6 nCPM)
- PGLS: (cell type enhanced, 444.6 nCPM)
- PGLYRP3: (group enriched, 73.4 nCPM)
- PGLYRP4: (cell type enhanced, 20.2 nCPM)
- PGM2: (cell type enhanced, 194.4 nCPM)
- PHLDA3: (cell type enhanced, 178.5 nCPM)
- PHLDB3: (cell type enhanced, 151.2 nCPM)
- PIAS3: (cell type enhanced, 51.0 nCPM)
- PIGA: (cell type enhanced, 92.5 nCPM)
- PITHD1: (cell type enhanced, 231.4 nCPM)
- PITPNM3: (cell type enhanced, 48.4 nCPM)
- PITX1: (cell type enhanced, 1804.8 nCPM)
- PKM: (cell type enhanced, 1757.1 nCPM)
- PKP1: (group enriched, 962.1 nCPM)
- PKP3: (cell type enhanced, 736.9 nCPM)
- PLA2G3: (cell type enhanced, 26.9 nCPM)
- PLA2G4E: (cell type enhanced, 64.0 nCPM)
- PLA2G4F: (cell type enhanced, 21.6 nCPM)
- PLCD1: (cell type enhanced, 66.6 nCPM)
- PLD1: (cell type enhanced, 394.7 nCPM)
- PLD2 (phospholipase D2): (cell type enhanced, 50.6 nCPM)
- PLEKHG5: (cell type enhanced, 59.4 nCPM)
- PLEKHN1: (cell type enhanced, 144.5 nCPM)
- PLIN3: (cell type enhanced, 323.7 nCPM)
- PLP2: (cell type enhanced, 1311.4 nCPM)
- PLS3: (cell type enhanced, 316.3 nCPM)
- PMAIP1: (cell type enhanced, 410.2 nCPM)
- PMVK: (cell type enhanced, 432.6 nCPM)
- PNPLA4: (cell type enhanced, 130.7 nCPM)
- POLD2: (cell type enhanced, 208.2 nCPM)
- POLDIP2: (cell type enhanced, 167.4 nCPM)
- POLR2E: (cell type enhanced, 338.3 nCPM)
- POMP (proteasome maturation protein): (cell type enhanced, 972.3 nCPM)
- PPIC: (cell type enhanced, 506.5 nCPM)
- PPP1CA: (cell type enhanced, 458.0 nCPM)
- PPP1R13L: (cell type enhanced, 230.9 nCPM)
- PPP2R2C: (cell type enhanced, 104.6 nCPM)
- PPP4C: (cell type enhanced, 328.6 nCPM)
- PRADC1: (cell type enhanced, 84.2 nCPM)
- PRDX1: (cell type enhanced, 3653.4 nCPM)
- PRDX5: (cell type enhanced, 1925.4 nCPM)
- PRELID1 (PRELI domain containing 1): (cell type enhanced, 730.5 nCPM)
- PROM2: (cell type enhanced, 136.8 nCPM)
- PRRG2: (cell type enhanced, 40.0 nCPM)
- PRRG4: (cell type enhanced, 334.7 nCPM)
- PRXL2A: (cell type enhanced, 375.9 nCPM)
- PSMA7 (proteasome 20S subunit alpha 7): (cell type enhanced, 1124.1 nCPM)
- PSMB3: (cell type enhanced, 434.2 nCPM)
- PSMB5: (cell type enhanced, 539.0 nCPM)
- PSMB6: (cell type enhanced, 750.6 nCPM)
- PSME2: (cell type enhanced, 381.1 nCPM)
- PTGR1: (cell type enhanced, 602.2 nCPM)
- PTN: (cell type enhanced, 791.0 nCPM)
- PTRHD1: (cell type enhanced, 266.5 nCPM)
- PYCARD: (cell type enhanced, 328.6 nCPM)
- PYM1: (cell type enhanced, 195.5 nCPM)
- RAB10: (cell type enhanced, 1548.9 nCPM)
- RAB25: (group enriched, 1503.5 nCPM)
- RAB7B: (cell type enhanced, 33.0 nCPM)
- RABGGTA (Rab geranylgeranyltransferase subunit alpha): (cell type enhanced, 77.8 nCPM)
- RAC1: (cell type enhanced, 2039.8 nCPM)
- RACK1: (cell type enhanced, 5492.5 nCPM)
- RAET1E: (cell type enhanced, 7.7 nCPM)
- RAET1G: (cell type enhanced, 78.0 nCPM)
- RALA: (cell type enhanced, 532.7 nCPM)
- RALBP1: (cell type enhanced, 395.9 nCPM)
- RAN: (cell type enhanced, 1062.0 nCPM)
- RAPGEFL1: (cell type enhanced, 254.4 nCPM)
- RARG: (cell type enhanced, 180.3 nCPM)
- RASAL1: (cell type enhanced, 45.6 nCPM)
- RASSF10: (cell type enhanced, 20.8 nCPM)
- RDH12: (cell type enhanced, 99.5 nCPM)
- REEP4: (cell type enhanced, 160.3 nCPM)
- REXO2: (cell type enhanced, 365.3 nCPM)
- RGS12: (cell type enhanced, 339.1 nCPM)
- RGS14: (cell type enhanced, 231.2 nCPM)
- RHCG: (group enriched, 13016.7 nCPM)
- RHOV: (cell type enhanced, 829.8 nCPM)
- RIN1: (cell type enhanced, 16.9 nCPM)
- RIPK4: (cell type enhanced, 116.7 nCPM)
- RLIG1: (cell type enhanced, 119.5 nCPM)
- RNF126: (cell type enhanced, 164.9 nCPM)
- RNF181: (cell type enhanced, 351.2 nCPM)
- RPL10A: (cell type enhanced, 8236.0 nCPM)
- RPL11: (cell type enhanced, 11803.3 nCPM)
- RPL12: (cell type enhanced, 9243.3 nCPM)
- RPL13: (cell type enhanced, 15062.6 nCPM)
- RPL13A: (cell type enhanced, 15607.6 nCPM)
- RPL14: (cell type enhanced, 5342.7 nCPM)
- RPL18: (cell type enhanced, 8045.8 nCPM)
- RPL18A: (cell type enhanced, 9700.7 nCPM)
- RPL19: (cell type enhanced, 9959.7 nCPM)
- RPL22L1: (cell type enhanced, 693.9 nCPM)
- RPL23: (cell type enhanced, 4035.7 nCPM)
- RPL23A: (cell type enhanced, 6872.5 nCPM)
- RPL27: (cell type enhanced, 5693.3 nCPM)
- RPL27A: (cell type enhanced, 9451.3 nCPM)
- RPL28: (cell type enhanced, 11054.1 nCPM)
- RPL29: (cell type enhanced, 9426.7 nCPM)
- RPL31: (cell type enhanced, 6392.6 nCPM)
- RPL32: (cell type enhanced, 12675.3 nCPM)
- RPL35: (cell type enhanced, 7610.5 nCPM)
- RPL4: (cell type enhanced, 3042.4 nCPM)
- RPL6: (cell type enhanced, 5447.9 nCPM)
- RPL7: (cell type enhanced, 5419.2 nCPM)
- RPL7A: (cell type enhanced, 8730.1 nCPM)
- RPL8: (cell type enhanced, 10648.2 nCPM)
- RPL9: (cell type enhanced, 6849.6 nCPM)
- RPLP0: (cell type enhanced, 5437.8 nCPM)
- RPLP1: (cell type enhanced, 23845.0 nCPM)
- RPLP2: (cell type enhanced, 10090.5 nCPM)
- RPP40: (cell type enhanced, 35.3 nCPM)
- RPS11 (ribosomal protein S11): (cell type enhanced, 5054.4 nCPM)
- RPS12: (cell type enhanced, 15972.8 nCPM)
- RPS13: (cell type enhanced, 7770.0 nCPM)
- RPS14: (cell type enhanced, 13114.8 nCPM)
- RPS15: (cell type enhanced, 8565.1 nCPM)
- RPS15A: (cell type enhanced, 7667.6 nCPM)
- RPS16: (cell type enhanced, 7900.6 nCPM)
- RPS18: (cell type enhanced, 23955.6 nCPM)
- RPS19: (cell type enhanced, 13540.1 nCPM)
- RPS2: (cell type enhanced, 15705.1 nCPM)
- RPS20: (cell type enhanced, 5362.1 nCPM)
- RPS23: (cell type enhanced, 8104.0 nCPM)
- RPS24: (cell type enhanced, 8920.2 nCPM)
- RPS26: (cell type enhanced, 2576.5 nCPM)
- RPS27A: (cell type enhanced, 10806.4 nCPM)
- RPS3: (cell type enhanced, 11421.4 nCPM)
- RPS3A: (cell type enhanced, 8044.3 nCPM)
- RPS4X: (cell type enhanced, 12383.5 nCPM)
- RPS5: (cell type enhanced, 7373.8 nCPM)
- RPS6: (cell type enhanced, 15354.0 nCPM)
- RPS6KB2: (cell type enhanced, 322.5 nCPM)
- RPS7 (ribosomal protein S7): (cell type enhanced, 6347.7 nCPM)
- RPS8: (cell type enhanced, 11650.3 nCPM)
- RPSA: (cell type enhanced, 4637.5 nCPM)
- RPSA2: (cell type enhanced, 107.7 nCPM)
- RRAD: (cell type enhanced, 404.2 nCPM)
- RRAGD: (cell type enhanced, 178.4 nCPM)
- RRP1: (cell type enhanced, 80.8 nCPM)
- RTKN2 (rhotekin 2): (cell type enhanced, 90.0 nCPM)
- RTL8A: (cell type enhanced, 187.8 nCPM)
- RTL8B: (cell type enhanced, 57.9 nCPM)
- RTL8C (retrotransposon Gag like 8C): (cell type enhanced, 271.8 nCPM)
- RUSC1: (cell type enhanced, 77.2 nCPM)
- S100A11: (cell type enhanced, 19553.4 nCPM)
- S100A14: (group enriched, 16151.8 nCPM)
- S100A16: (group enriched, 8392.9 nCPM)
- S100A2: (cell type enhanced, 32841.1 nCPM)
- S100A7: (group enriched, 5422.2 nCPM)
- S100A7A (S100 calcium binding protein A7A): (group enriched, 21.8 nCPM)
- S100A8: (group enriched, 118514.7 nCPM)
- SACK1B: (cell type enhanced, 145.8 nCPM)
- SACK1C: (cell type enhanced, 64.8 nCPM)
- SACK1G (scaffolding CK1 anchoring protein G): (cell type enhanced, 106.3 nCPM)
- SAMD10: (cell type enhanced, 17.6 nCPM)
- SCD: (cell type enhanced, 429.7 nCPM)
- SCNN1B: (cell type enhanced, 198.5 nCPM)
- SCNN1D: (cell type enhanced, 12.6 nCPM)
- SCO2: (cell type enhanced, 134.4 nCPM)
- SDC1: (cell type enhanced, 1146.5 nCPM)
- SDCBP2: (cell type enhanced, 365.7 nCPM)
- SDR16C5: (cell type enhanced, 263.3 nCPM)
- SDR42E1: (cell type enhanced, 16.1 nCPM)
- SDR9C7: (cell type enhanced, 16.1 nCPM)
- SEMA3F: (cell type enhanced, 72.8 nCPM)
- SEMA4B: (cell type enhanced, 277.5 nCPM)
- SERF2: (cell type enhanced, 5192.2 nCPM)
- SERPINB1: (cell type enhanced, 3640.8 nCPM)
- SERPINB11: (cell type enhanced, 55.8 nCPM)
- SERPINB12: (cell type enhanced, 2.0 nCPM)
- SERPINB13: (group enriched, 709.4 nCPM)
- SERPINB2: (cell type enhanced, 57.3 nCPM)
- SERPINB3: (group enriched, 4824.8 nCPM)
- SERPINB4: (group enriched, 1304.5 nCPM)
- SERPINB5: (cell type enhanced, 896.8 nCPM)
- SERPINB8: (cell type enhanced, 81.2 nCPM)
- SF3B5: (cell type enhanced, 671.4 nCPM)
- SF3B6: (cell type enhanced, 817.2 nCPM)
- SFN: (group enriched, 10490.6 nCPM)
- SH3BGRL3: (cell type enhanced, 3161.7 nCPM)
- SHMT2: (cell type enhanced, 78.4 nCPM)
- SIM2: (cell type enhanced, 59.9 nCPM)
- SIRT7: (cell type enhanced, 177.4 nCPM)
- SLC10A3: (cell type enhanced, 53.2 nCPM)
- SLC10A6: (cell type enhanced, 37.8 nCPM)
- SLC25A10: (cell type enhanced, 52.7 nCPM)
- SLC25A39: (cell type enhanced, 393.3 nCPM)
- SLC25A43: (cell type enhanced, 178.0 nCPM)
- SLC25A5: (cell type enhanced, 1470.6 nCPM)
- SLC28A3: (cell type enhanced, 43.1 nCPM)
- SLC33A2: (cell type enhanced, 47.2 nCPM)
- SLC34A3: (cell type enhanced, 5.6 nCPM)
- SLC39A2: (cell type enhanced, 59.2 nCPM)
- SLC5A10: (cell type enhanced, 44.1 nCPM)
- SLC61A1: (cell type enhanced, 55.9 nCPM)
- SLC6A11: (cell type enhanced, 34.8 nCPM)
- SMAGP: (cell type enhanced, 403.7 nCPM)
- SMIM15: (cell type enhanced, 180.8 nCPM)
- SMIM29: (cell type enhanced, 86.9 nCPM)
- SMIM30: (cell type enhanced, 194.3 nCPM)
- SMPD2: (cell type enhanced, 65.8 nCPM)
- SMUG1: (cell type enhanced, 118.2 nCPM)
- SNAPIN: (cell type enhanced, 115.6 nCPM)
- SNX12 (sorting nexin 12): (cell type enhanced, 65.8 nCPM)
- SNX3: (cell type enhanced, 942.3 nCPM)
- SOWAHB: (cell type enhanced, 11.4 nCPM)
- SOWAHC (sosondowah ankyrin repeat domain family member C): (cell type enhanced, 149.1 nCPM)
- SOX15: (cell type enhanced, 205.6 nCPM)
- SOX21: (cell type enhanced, 16.3 nCPM)
- SPRYD4: (cell type enhanced, 68.7 nCPM)
- SQLE: (cell type enhanced, 353.3 nCPM)
- SQOR: (cell type enhanced, 203.0 nCPM)
- SRD5A1: (cell type enhanced, 163.0 nCPM)
- SRPRB: (cell type enhanced, 149.6 nCPM)
- SSBP1: (cell type enhanced, 526.0 nCPM)
- SSH3: (cell type enhanced, 59.0 nCPM)
- SSNA1: (cell type enhanced, 357.9 nCPM)
- SSU72: (cell type enhanced, 443.1 nCPM)
- ST14: (cell type enhanced, 306.1 nCPM)
- STAP2: (cell type enhanced, 290.4 nCPM)
- STARD5: (cell type enhanced, 32.4 nCPM)
- STMP1 (short transmembrane mitochondrial protein 1): (cell type enhanced, 739.7 nCPM)
- STOML2: (cell type enhanced, 308.1 nCPM)
- STX19 (syntaxin 19): (cell type enhanced, 41.9 nCPM)
- SUCLG1: (cell type enhanced, 410.4 nCPM)
- SULT2B1: (group enriched, 1084.6 nCPM)
- SUSD4: (cell type enhanced, 272.1 nCPM)
- SYNGR1: (cell type enhanced, 202.5 nCPM)
- SYNGR2: (cell type enhanced, 250.7 nCPM)
- SYPL1: (cell type enhanced, 464.4 nCPM)
- SYT15: (cell type enhanced, 1.5 nCPM)
- SYTL1: (cell type enhanced, 327.1 nCPM)
- TACSTD2: (cell type enhanced, 5347.3 nCPM)
- TALDO1: (cell type enhanced, 1012.9 nCPM)
- TAX1BP3 (Tax1 binding protein 3): (cell type enhanced, 557.4 nCPM)
- TBX6: (cell type enhanced, 23.0 nCPM)
- TECR: (cell type enhanced, 624.3 nCPM)
- TENT5B: (cell type enhanced, 261.8 nCPM)
- TGM1: (cell type enhanced, 29.8 nCPM)
- THBD: (cell type enhanced, 69.7 nCPM)
- THOC7: (cell type enhanced, 350.2 nCPM)
- TIAM1: (cell type enhanced, 509.4 nCPM)
- TIMM13: (cell type enhanced, 676.6 nCPM)
- TIMM8B: (cell type enhanced, 761.3 nCPM)
- TINCR: (cell type enhanced, 93.7 nCPM)
- TKT: (cell type enhanced, 608.3 nCPM)
- TLCD3A: (cell type enhanced, 48.4 nCPM)
- TM4SF1: (cell type enhanced, 1234.9 nCPM)
- TM7SF2: (cell type enhanced, 198.2 nCPM)
- TMBIM1 (transmembrane BAX inhibitor motif containing 1): (cell type enhanced, 409.0 nCPM)
- TMED3: (cell type enhanced, 467.7 nCPM)
- TMED9: (cell type enhanced, 469.1 nCPM)
- TMEM134: (cell type enhanced, 584.2 nCPM)
- TMEM147: (cell type enhanced, 512.8 nCPM)
- TMEM14A: (cell type enhanced, 265.9 nCPM)
- TMEM154: (cell type enhanced, 487.8 nCPM)
- TMEM184A (transmembrane protein 184A): (cell type enhanced, 132.2 nCPM)
- TMEM254: (cell type enhanced, 90.8 nCPM)
- TMEM40: (cell type enhanced, 1124.4 nCPM)
- TMEM41A: (cell type enhanced, 179.0 nCPM)
- TMEM45B: (cell type enhanced, 263.8 nCPM)
- TMEM54: (cell type enhanced, 278.0 nCPM)
- TMEM79: (group enriched, 348.4 nCPM)
- TMEM9B: (cell type enhanced, 235.7 nCPM)
- TMPRSS13: (cell type enhanced, 39.4 nCPM)
- TMPRSS4: (cell type enhanced, 414.1 nCPM)
- TMSB10: (cell type enhanced, 9192.2 nCPM)
- TNFSF18: (cell type enhanced, 10.7 nCPM)
- TOLLIP: (cell type enhanced, 298.7 nCPM)
- TOMM22: (cell type enhanced, 368.3 nCPM)
- TOMM40: (cell type enhanced, 154.1 nCPM)
- TP53AIP1: (cell type enhanced, 28.5 nCPM)
- TP53I3: (cell type enhanced, 220.3 nCPM)
- TPD52L1: (cell type enhanced, 883.0 nCPM)
- TPI1: (cell type enhanced, 2600.0 nCPM)
- TRADD: (cell type enhanced, 125.4 nCPM)
- TRAF7: (cell type enhanced, 88.9 nCPM)
- TRAPPC2L: (cell type enhanced, 260.9 nCPM)
- TRAPPC3: (cell type enhanced, 264.5 nCPM)
- TRIAP1: (cell type enhanced, 96.5 nCPM)
- TRIM29: (cell type enhanced, 1241.9 nCPM)
- TRIM7: (cell type enhanced, 154.5 nCPM)
- TRIP6 (thyroid hormone receptor interactor 6): (cell type enhanced, 139.5 nCPM)
- TSPO: (cell type enhanced, 3416.7 nCPM)
- TTLL12: (cell type enhanced, 135.8 nCPM)
- TUBA1C: (cell type enhanced, 1115.9 nCPM)
- TUBA4A: (cell type enhanced, 573.1 nCPM)
- TUBB2A: (cell type enhanced, 413.6 nCPM)
- TUBB6: (cell type enhanced, 484.6 nCPM)
- TUFT1: (cell type enhanced, 102.8 nCPM)
- TUSC2: (cell type enhanced, 160.5 nCPM)
- TXN: (cell type enhanced, 15115.7 nCPM)
- TXN2: (cell type enhanced, 293.5 nCPM)
- TXNDC17: (cell type enhanced, 1800.3 nCPM)
- TYMP: (cell type enhanced, 240.4 nCPM)
- UBA52: (cell type enhanced, 4722.0 nCPM)
- UBE2L6 (ubiquitin conjugating enzyme E2 L6): (cell type enhanced, 102.3 nCPM)
- UBE2V2 (ubiquitin conjugating enzyme E2 V2): (cell type enhanced, 293.3 nCPM)
- UCHL3: (cell type enhanced, 203.6 nCPM)
- ULBP1: (cell type enhanced, 2.6 nCPM)
- ULBP2: (cell type enhanced, 15.3 nCPM)
- ULBP3: (cell type enhanced, 5.6 nCPM)
- UNC5B: (cell type enhanced, 90.5 nCPM)
- UQCC3 (ubiquinol-cytochrome c reductase complex assembly factor 3): (cell type enhanced, 247.0 nCPM)
- UQCRB: (cell type enhanced, 1889.4 nCPM)
- UQCRH: (cell type enhanced, 2173.1 nCPM)
- UQCRHL: (cell type enhanced, 19.0 nCPM)
- UQCRQ: (cell type enhanced, 1828.0 nCPM)
- USH1G: (cell type enhanced, 7.6 nCPM)
- VAMP8: (cell type enhanced, 1459.7 nCPM)
- VDAC2: (cell type enhanced, 771.8 nCPM)
- VPS25: (cell type enhanced, 289.0 nCPM)
- VSNL1: (cell type enhanced, 160.2 nCPM)
- WASF2: (cell type enhanced, 692.3 nCPM)
- WDR18: (cell type enhanced, 89.8 nCPM)
- WNK4: (cell type enhanced, 47.0 nCPM)
- WNT9A (Wnt family member 9A): (cell type enhanced, 50.2 nCPM)
- XG: (cell type enhanced, 61.1 nCPM)
- ZBTB7B: (cell type enhanced, 104.8 nCPM)
- ZDHHC12: (cell type enhanced, 222.8 nCPM)
- ZNF185: (cell type enhanced, 528.8 nCPM)
- ZNF296: (cell type enhanced, 29.9 nCPM)
- ZNF385A: (cell type enhanced, 94.0 nCPM)
- ZNF706 (zinc finger protein 706): (cell type enhanced, 829.9 nCPM)
- ZNF750: (cell type enhanced, 270.1 nCPM)
- ZNF770: (cell type enhanced, 189.9 nCPM)
